# negative regulation of lipid metabolic process

Organism: Canis lupus familiaris
Source: Gene Ontology annotations
Aspect: biological process
Evidence codes: IEA electronic annotation

Any process that stops, prevents, or reduces the frequency, rate or extent of the chemical reactions and pathways involving lipids.

Genes annotated directly (2):
- CCDC3 (coiled-coil domain containing 3): involved in, IEA
- APOC2 (apolipoprotein C2): involved in, IEA

Further genes annotated to more specific terms (45):
ACACB, ADRA2A, ALK, ANGPTL4, APOA2, APOC1, APOC3, APOD, APOE, APPL2, BRCA1, CIDEA, CIDEC, DCAF5, ENDOU, ERLIN1, ERLIN2, ETFBKMT, FANCD2OS, FGF19, GPER1, IL1B, INS, KIF12, MARCHF6,
NCOR1, PDGFB, PIBF1, PLIN1, PLIN5, PRKAA1, PROX1, SIK1, SIRT4, SLC22A13, SNAI1, SNAI2, SORL1, SOX9, SPHK1, TMX1, TNF, TRIB3, UBR4, WDTC1

Identifier: GO:0045833
Synonyms: down regulation of lipid metabolic process; down-regulation of lipid metabolic process; downregulation of lipid metabolic process; negative regulation of lipid metabolism
Parent terms: is a negative regulation of metabolic process; is a regulation of lipid metabolic process
Regulates: negatively regulates lipid metabolic process
Child terms with annotated genes: negative regulation of fatty acid metabolic process (19); negative regulation of steroid metabolic process (9); negative regulation of lipid catabolic process (17); negative regulation of lipid biosynthetic process (22); negative regulation of lipoprotein lipid oxidation (1); negative regulation of triglyceride metabolic process (6); negative regulation of phospholipid metabolic process (1)
